Set: pulmonary fibrosis
Species: Homo sapiens
Database: Harmonizome dataset DISEASES Text-mining Gene-Disease Association Evidence Scores
Set type: disease
Association: gene-disease associations from automated text-mining of biomedical literature
Measurement: association by text-mining

Genes (352):
TGFB1, SFTPC, CCN2, SMAD2, HPS1, FN1, SMAD3, HPS4, HPS3, TNF, TIMP1, RETNLB, SOD2, MMP9, SMAD7, MMP2, SFTPA2, HPS5, MUC1, SOD3, MMP12, IL1B, TERT, SERPINE1, ACE,
SFTPD, CCL2, CCL18, AP3B1, ANKRD49, MPO, CXCL12, FGF7, COL1A2, SERPINH1, PDGFB, CAT, FAM111B, LIPF, MMP1, CCL3, EDN1, FXYD1, ABCA3, HPS6, HARS1, TGFB3, CMA1, FLNC, IL6,
SEMA7A, MUC5B, JUN, PRR5L, CAV1, NOX4, SMAD4, BLMH, SCGB1A1, CDH1, TINF2, CD4, GPX1, GPX5, GPX4, TIMP2, PLG, DCN, COL1A1, IL1A, CXCR3, CCL13, FGF2, CCR2, TGFBR1,
MMP7, FASLG, STAT6, CRISPLD1, AGFG2, CXCL10, RLN1, TGFBR2, PLAU, IL13, TOP1, OSM, HMOX1, ACE2, TGFB2, ELANE, ICAM1, IGF1, DECR1, SRF, N4BP2, ALB, CSF2, STAT1, ZNF83,
LOX, RFFL, CCL22, EGR1, SEBOX, TPPP2, B3GAT3, RGS14, CXCR4, FGF1, F2RL1, CCR5, EGFR, AKT1, ACTR1B, TSPO, CCL17, CYP4V2, CD44, PLA2G4D, IL4, TNC, MMP13, LCLAT1, MMP8,
THY1, AARS1, SLC15A2, SMAD6, CYSLTR2, CCR7, CASP3, F2R, AQP5, HUNK, SPPL2C, MMP14, CCN4, COL3A1, PTGS2, SPP1, FBLL1, BGN, CXCL8, FOS, AGER, SNRNP70, FST, TPSAB1, PPARG,
GSR, EDNRA, KRT75, PRDX1, CXCL11, C5AR1, HLA-DPB1, AGPAT1, DKC1, DDR1, PCNA, GRP, ZNF77, MDGA2, AGTR1, FMOD, COBL, CLK3, SRXN1, CYCS, PLXNA4, NFE2L2, CD68, HSPG2, PYM1,
CRP, CYTH2, F3, HMGB1, PLXNC1, MREG, CD79A, IRF5, ARID3A, RETN, TJP1, S100A4, LPAR4, VEGFA, BMP7, SFTPB, ARPC3, MMP3, WNT7B, TRIM16, MRTFA, MAPK8, EIF2AK3, LPO, XBP1,
RAC3, CXCL1, LPAR2, RAC1, CXCL5, FOXF1, MPHOSPH9, ZBTB25, SLC22A6, CTSE, ACTA2, NKX2-1, ELN, METAP2, DNTT, TLR4, PLA2G4A, SULF1, CTSS, CENPS, VCAM1, SH3GLB1, VWF, BRD1, PLA2G4C,
ITGB6, GRHL2, WNT7A, BAX, PTPRA, SFTPA1, MBTPS1, TJP3, IL17A, VCAN, IL9, CCR1, SPAG11A, CCL11, COL18A1, PRTN3, NLRP3, SERPINA1, TGM2, CEP55, LILRA6, GCLC, CXCL9, TP53, NLRP1,
ZEB2, PARP1, BLM, HGFAC, RLN3, BLOC1S3, AEBP1, TADA3, CCL19, SPARC, ACOT13, SPAG11B, HBA2, SPHK1, CTSD, TLR2, LYZ, CCL5, HAND1, PSMC6, FBN1, NOX1, ACTA1, AGT, PDZK1IP1,
CTH, CHIT1, NLRP6, ACO2, ANGPT1, LGALS3, IGLL1, PDGFA, CTSK, CLDN5, IL31, HIF1A, LGALS1, CCR3, TXN, TM4SF1, FOXP3, CABIN1, MAP2K5, ATF3, KCNK18, TMPRSS11D, WNT3A, KEAP1, CST1,
CXCR2, CD34, PPBP, TLE4, BMP4, LTC4S, CARD17P, PTGER2, BRD2, LTB4R, ID1, CKLF, CCR4, WAC, HLA-C, ACP3, PTGER4, STX2, ITGAM, AREG, NOP10, MYL9, NR1I2, SMAD9, KRT19,
MLPH, KLF9, STAT3, ZEB1, INSL3, IL1RN, GUSB, CREB1, TFG, THBS1, GAPDH, ALOX5, ID3, ACTB, NHP2, CLDN10, CALM3, CALM2, PGF, HYAL2, GOT1, GOT2, VIP, MRAP, CHGA,
TAC1, ENO2
